SF1 (splicing factor 1)
Homo sapiens, RegNetwork

Targets (23):
- PLSCR1 (phospholipid scramblase 1)
- EWSR1 (EWS RNA binding protein 1)
- SULT2A1 (sulfotransferase family 2A member 1)
- TAF15 (TATA-box binding protein associated factor 15)
- RBPMS (RNA binding protein, mRNA processing factor)
- BCL2 (BCL2 apoptosis regulator)
- LHB (luteinizing hormone subunit beta)
- WWP2 (WW domain containing E3 ubiquitin protein ligase 2)
- STAR (steroidogenic acute regulatory protein)
- FUS (FUS DNA/RNA binding protein)
- SOX9 (SRY-box transcription factor 9)
- U2AF2 (U2 small nuclear RNA auxiliary factor 2)
- PRPF40A (pre-mRNA processing factor 40A)
- DDX17 (DEAD-box helicase 17)
- PRKG1 (protein kinase cGMP-dependent 1)
- MC2R (melanocortin 2 receptor)
- SF3B1 (splicing factor 3b subunit 1)
- NR0B1 (nuclear receptor subfamily 0 group B member 1)
- CYP11A1 (cytochrome P450 family 11 subfamily A member 1)
- HSD3B2 (hydroxy-delta-5-steroid dehydrogenase, 3 beta- and steroid delta-isomerase 2)
- TRIM23 (tripartite motif containing 23)
- AMH (anti-Mullerian hormone)
- TCERG1 (transcription elongation regulator 1)
